# ZNF445 (zinc finger protein 445)

Organism: Homo sapiens
Source: ChEA3 tissue library, urinary
Content: genes co-expressed with the factor in samples of this tissue

Co-expressed genes (300):
ZNF766 CA5A METTL2B TRIM73 ZNF713 SLC35E3 ORAI2 NOL9 CHST12 TRAPPC2 OPA3 GATD1 GEMIN6 SPRYD4 SETDB2 AP006285.1 AP006285.2 EIF3EP2 MDM4 ZBTB8A TRIM72 RPP14 LRIG2 IL40 PLA2G2C
AGO3 ZBTB25 DZANK1 GABPB2 MED28 PRR27 EXOSC6 SCAND2P KRT8P29 STKLD1 ZNF70 YIPF4 FBXL20 AC009967.3 AC010287.1 TMEM192 RP11-1016B18.1 ZNF382 ART3 GMEB1 ZNF557 ANKLE2 ST3GAL2 UBE2Q2P2 RP11-449H3.1
AMD1P4 AP1M1 DAPK2 PSPN PMCHL1 AL360294.1 HEATR9 HEMK1 FCAR RP11-34P1.1 NRDE2 GCNA ARHGAP42P5 ING5 PEX26 TLCD2 STMND1 RP11-266I3.1 LINC02210 PLCXD1 SPATA31C1 DEPDC4 ZNF419 MTPAP IZUMO1
RP5-859M6.1 GPN2 PCBD2 GFI1B CYB561A3 RP11-333E13.4 GPR12 RPS6P20 ESCO1 HSCB VHLL DNAJC5B FUT2BP MILR1 ZNF383 HINFP C17orf75 AC068044.1 TSLIG1 TSLIG3C RP11-444E17.6 RP11-229P13.2 ZDHHC24 HMGB1P39 TSPAN10
AACS IDO2 NUP210L TAF8 ARL5C AC111200.2 MORN3 SPATA21 P2RX5-TAX1BP3 NBR2 RP11-9E13.4 GTF2IP11 FLJ42102 RP11-648O15.1 NPAP1P3 HIF1AN GP6 TYW5 RSPH10B2 DUSP28 TCEANC BCAS4 RP13-130D24.1 PRAM1 FAM177A1
RP11-286N22.8 C15orf40 LY6G5C SLC5A5 FAM227A BTBD18 VENTXP4 ZNF431 XXBAC-BCX105G6.12 KCNJ14 AC005176.2 COX6B2 DRC8 DDX43P1 IRGQ FTLP10 ZNF7 RP11-820K3.3 TAS2R3 MYL10 PANO1 LY6G5B LAT2 TRPC5 FANCD2OS
NCBP3 WDR73 ADGRD2 TNFRSF9 COG8 RPL7AP65 ZBTB8B PDILT ZNF891 RPL30P11 TBXA2R ZNF789 AKR1D1 CATSPERD VTI1A TRPV1 CABP4 TRMT10B AC092933.4 RP11-1348G14.1 MPIG6B BPIFB5P ARHGAP42P4 TMC1 RBM28
RSPH3 PCSK7 YWHAQP5 RAD51D MTND4P30 VTI1BP4 NT5DC3 WDR31 MPV17L IZUMO2 SH2D3A ZNF90P3 ZNF483 PSMG4 C5AR2 FAM221A BEND2 ETF1P2 PBOV1 ASB18 TMEM68 TOR1AIP2 AC110926.4 EPN1 AL353898.1
ZNF829 OR1AB1P FLCN ZNF674 SPACA7 LBHD1 AC105339.1 SSU72 SLC60A2 AP5S1 FAM131A SAR1B CCL16 CCDC38 RPS6KA5 DPPA2P2 PTGES3L CRX HMGB1P8 C9orf85 PROSER3 ZIM3 RP11-44F14.1 AC074019.2 PNLIPP1
TCEANC2 MAPKAPK5 ABCB9 HAMP SLC36A3 NSRP1 HMGB3P21 AP3S2 MTO1 RPL10AP1 CSF2RA C2CD3 ZNF136 NOTO AC073551.1 C2orf80 ARPIN RP5-961K14.2 PSMD9 PRKN RP11-77H9.1 MTND2P12 CBFA2T2 RILPL1 ZNF599
BRDT DMC1 FBXO43 TM2D1 LRRC36 CTD-2245F17.3 IL12RB1 POLR2J3 LETM2 GTF2IRD2 TSPAN31 PRDX3P2 ITGB1BP2 HSPA8P3 C1orf167 ZNF554 DAND5 EMC3-AS1 RP11-366I13.3 ISLR2 RP11-430G17.1 RP11-58A11.2 KLK10 TERB2 MDS2
BTBD10P2 RBM23 ZNF791 SLC25A16 RP11-395P16.1 PAAF1 ATP6V0A2 RPL15P4 TRAPPC5 SPRED3 THAP6 RP11-606M12.1 C3orf62 MTND1P10 PLA2G4C AC007325.1 AC016712.1 RP11-570L14.1 TRUB2 A1BG CA6 SNRPD1 FAM153A TBC1D27P RP1-296G17.3
